# gastroenteritis

Organism: Homo sapiens
Source: Harmonizome dataset DISEASES Text-mining Gene-Disease Association Evidence Scores
Set type: disease
Association: gene-disease associations from automated text-mining of biomedical literature
Measurement: association by text-mining

A gastrointestinal system infectious disease that involves inflammation of the lining of the stomach and small and large intestines, which is caused by viruses, bacteria, or parasites. Chemicals and drugs also cause gastroenteritis. The symptoms include diarrhea, loss of appetite, nausea, vomiting, cramps, and discomfort in the abdomen. (Human Disease Ontology, DOID_2326)

Genes (249):
HBG1, PDGFB, MRPL58, SH2D3A, SH2D3C, ZNF185, CD79A, SEMG1, PPT2, CDSN, SUMF2, TFF3, PLXNA1, FUT2, ST8SIA2, OR1L1, PHB2, SLC50A1, TRH, LCT, STX2, COLQ, PER1, NONO, EPGN,
CRP, NBPF1, CLPB, STX1A, FUT3, CALCOCO2, ANPEP, ITM2B, CERS4, ALLC, ALB, PRRT2, LTF, PNPT1, ATP4A, ATP12A, TLR5, CDV3, SOS1, PYGO1, CD4, CXCL8, MGARP, CES1P1, IL5,
TECR, ALPG, ALPP, ALPL, GPR161, OR13F1, TTK, RER1, CAT, TNFRSF4, TRIM68, LALBA, LIPT1, RSPH1, BOLA3, CPE, RALGAPA1, SI, ZNF77, PSMD13, STAT1, CHRDL1, GYPA, FLG2, PGLYRP3,
RBPJL, SLC11A1, AADACL3, GP2, CSN1S1, TIAL1, C3orf18, RAB32, IFI30, ATG16L1, CAPN8, CD248, DLD, SLC25A15, KCNK2, ALG6, RNASE3, CLDN3, HTR3A, RGR, GOT1, CWC15, F11R, GADD45G, OCLN,
TJP1, VPS4A, ARAP2, CLDN1, MAD2L2, GOT2, NFU1, MRAP, EEA1, RNF112, IRGM, EIF4G1, BNIP2, CLDN7, SULT1A4, F2, PTBP1, CCL4, EMC3, IFNA1, GAS2, CDC5L, IGHV1-2, TNF, IL1B,
THAP3, FIP1L1, LIAS, CCL4L2, PIK3C2A, FAM3C, CCL4L1, TLR4, SAV1, SIVA1, IL6, TMEM70, GAST, IL10, GMDS, HMGA2, CLPP, CSN3, CAMP, GNB1, DSTN, HSPD1, HTRA1, MUC13, PRRC2A,
PARP14, PYY, TXNL4B, MXD4, DNAJC16, TFAP2A, NR1D1, SACK1H, MYLK3, NLRP2, ATAD3C, GUSB, LZTS1, PLA2G6, TLR3, MS4A2, CNTN5, SOD2, CCL20, PNN, GABRE, KRT75, MUC2, TNFAIP2, MED28,
H1-1, CLDN8, SIGIRR, NTSR1, RNASEL, AGAP2, PLEKHG5, INS, GPT, CILK1, PPT1, EPRS1, TMEM245, PHB1, GGT2P, F3, CDON, RAC3, CKM, INPP5A, GLB1, IRF7, SQLE, RAC1, PFAS,
IRF3, LUM, DFFA, TOP3A, TLR2, NME4, PROS1, NME3, INSM2, CREM, AVP, LEMD3, CARD8, CDH1, CDC42, GIMAP5, ESPN, RAF1, MGAM, CASP3, TUBA1A, EPS15, NELFCD, EPX, P4HTM,
SERPINB8, SHMT2, PDGFRA, NLRC4, PBK, OR10T2, ZC3H12D, C1S, PABPC1, SLURP1, SELL, NDUFS7, IL3, PATE1, LITAF, CSF2, CCL11, HLA-DQB1, TGM2, TSLP, IL4, MEFV, C5AR1, CHAT
